Disease: disorder of GNAS inactivation
Species: Homo sapiens
Database: GenCC gene-disease validity submissions
Identifier: MONDO:0800466

Genes (1):
- GNAS (GNAS complex locus): strong (autosomal dominant, PanelApp Australia)
